# RBM39 (RNA binding motif protein 39) (part 6 of 6)

Organism: Homo sapiens
Source: GTRD 20.06
Method: at least one ChIP-seq meta-cluster of the factor in the promoter, -1000 to +100 bp from the transcription start site

Bound genes, continued:
SLC6A4, SLC6A6, SLC6A8, SLC71A1, SLC71A2, SLC71A3P, SLC75A1, SLC7A1, SLC7A2, SLC7A2-IT1, SLC7A5, SLC7A5-AS1, SLC7A6, SLC7A6OS, SLC7A7, SLC7A8, SLC7A9, SLC8A2, SLC8B1, SLC9A1, SLC9A2, SLC9A3-OT1, SLC9A5, SLC9A6, SLC9A7,
SLC9A8, SLC9B1, SLC9B2, SLCO2A1, SLCO3A1, SLCO4A1, SLCO4C1, SLF1, SLF2, SLFN13, SLFN5, SLFNL1, SLIRP, SLIRP-OT1, SLIT1, SLIT2, SLK, SLMAP, SLTM, SLU7, SLX4, SLX4IP, SLX9, SMAD1, SMAD2,
SMAD3, SMAD3-AS1, SMAD4, SMAD5, SMAD6, SMAD7, SMAD9, SMAGP, SMAP1, SMAP2, SMARCA1, SMARCA2, SMARCA4, SMARCA5, SMARCAD1, SMARCAD1-DT, SMARCAL1, SMARCC1, SMARCC2, SMARCD1, SMARCD2, SMARCD3, SMARCE1, SMBD1P, SMC1A,
SMC2, SMC3, SMC4, SMC6, SMCHD1, SMCO4, SMCR8, SMDT1, SMG1, SMG1P1, SMG1P3, SMG1P5, SMG5, SMG6, SMG7, SMG7-AS1, SMG8, SMG9, SMIM10, SMIM10L2A, SMIM12, SMIM13, SMIM14, SMIM14-DT, SMIM15,
SMIM15P2, SMIM19, SMIM2-AS1, SMIM20, SMIM22, SMIM24, SMIM26, SMIM29, SMIM29-AS1, SMIM30, SMIM45, SMIM47, SMIM5, SMIM7, SMLR1, SMNDC1, SMO, SMOX, SMPD1, SMPD2, SMPD3, SMPD4, SMPD4BP, SMPD4P1, SMS,
SMTN, SMU1, SMUG1, SMURF1, SMURF2, SMYD2, SMYD3, SMYD4, SMYD5, SNAI1, SNAI2, SNAI3, SNAP23, SNAP25-AS1, SNAP29, SNAP47, SNAP91, SNAPC1, SNAPC2, SNAPC3, SNAPC4, SNAPC5, SNCB, SNCG, SND1,
SNED1, SNF8, SNHG1, SNHG10, SNHG11, SNHG12, SNHG15, SNHG16, SNHG17, SNHG19, SNHG20, SNHG21, SNHG25, SNHG26, SNHG28, SNHG29, SNHG3, SNHG31, SNHG32, SNHG33, SNHG4, SNHG7, SNHG8, SNIP1, SNN,
SNORA10, SNORA13, SNORA14B, SNORA16A, SNORA17A, SNORA17B, SNORA21, SNORA24, SNORA24B, SNORA26, SNORA33, SNORA3A, SNORA3B, SNORA4, SNORA44, SNORA48, SNORA50C, SNORA51, SNORA52, SNORA57, SNORA5A, SNORA5C, SNORA6, SNORA61, SNORA63,
SNORA63B, SNORA64, SNORA65, SNORA68, SNORA70, SNORA71D, SNORA73A, SNORA73B, SNORA74D, SNORA77B, SNORA78, SNORA7A, SNORA80B, SNORA81, SNORA84, SNORA9, SNORC, SNORD10, SNORD100, SNORD101, SNORD104, SNORD110, SNORD116-4, SNORD118, SNORD12,
SNORD12B, SNORD12C, SNORD13, SNORD14B, SNORD14D, SNORD14E, SNORD15A, SNORD16, SNORD18A, SNORD18B, SNORD1C, SNORD2, SNORD23, SNORD24, SNORD25, SNORD26, SNORD27, SNORD28, SNORD32A, SNORD33, SNORD34, SNORD35A, SNORD35B, SNORD36A, SNORD36B,
SNORD36C, SNORD37, SNORD38A, SNORD38B, SNORD3J, SNORD41, SNORD42A, SNORD42B, SNORD43, SNORD45C, SNORD46, SNORD48, SNORD49A, SNORD4A, SNORD4B, SNORD50B, SNORD52, SNORD54, SNORD55, SNORD56, SNORD57, SNORD58A, SNORD58B, SNORD59A, SNORD60,
SNORD61, SNORD63, SNORD65, SNORD66, SNORD72, SNORD83A, SNORD83B, SNORD84, SNORD86, SNORD95, SNORD96A, SNORD99, SNRK, SNRNP200, SNRNP25, SNRNP27, SNRNP35, SNRNP40, SNRNP48, SNRNP70, SNRPA, SNRPB, SNRPB2, SNRPC, SNRPD1,
SNRPD2, SNRPD3, SNRPE, SNRPF, SNRPF-DT, SNRPG, SNRPN, SNTA1, SNTB2, SNTG2, SNU13, SNUPN, SNURF, SNX1, SNX10, SNX10-AS1, SNX11, SNX12, SNX13, SNX14, SNX15, SNX16, SNX17, SNX18, SNX19,
SNX2, SNX20, SNX24, SNX25, SNX25P1, SNX29, SNX3, SNX30, SNX30-DT, SNX4, SNX5, SNX8, SNX9, SOAT1, SOAT2, SOBP, SOCS1, SOCS2, SOCS2-AS1, SOCS3, SOCS4, SOCS5, SOCS7, SOD1, SOD2,
SOFU1, SON, SORBS1, SORBS2, SORBS2-AS1, SORBS3, SORD, SORL1, SORT1, SOS1, SOS2, SOWAHB, SOWAHC, SOWAHD, SOX12, SOX13, SOX15, SOX18, SOX2-OT, SOX21, SOX21-AS1, SOX5, SOX6, SOX7, SOX8,
SOX9, SOX9-AS1, SP1, SP100, SP110, SP140L, SP2, SP3, SP4, SP5, SP9, SPA17, SPACA5, SPACA6, SPACA9, SPAG1, SPAG16, SPAG17, SPAG4, SPAG5, SPAG6, SPAG8, SPAG9, SPAST, SPATA1,
SPATA13, SPATA17, SPATA2, SPATA20, SPATA24, SPATA2L, SPATA3, SPATA3-AS1, SPATA41, SPATA6, SPATA6L, SPATA7, SPATC1L, SPATS1, SPATS2, SPATS2L, SPC24, SPC25, SPCS1, SPCS2, SPCS3, SPCS3-AS1, SPDL1, SPDYA, SPDYC,
SPECC1, SPECC1-DT, SPECC1L, SPECC1L-ADORA2A, SPEF2, SPEG, SPEM1, SPEN, SPEN-AS1, SPG21, SPHK1, SPHK2, SPHKAP, SPI1, SPICE1, SPIDR, SPIN1, SPIN2B, SPIN3, SPINDOC, SPINT2, SPIRE1, SPIRE2, SPMIP4, SPMIP8,
SPN, SPNS1, SPNS2, SPOCD1, SPOCK2, SPON2, SPOP, SPOPL, SPP1, SPPL2A, SPPL2B, SPPL3, SPRED1, SPRED2, SPRED3, SPRING1, SPRTN, SPRY1, SPRY2, SPRY4, SPRYD3, SPRYD4, SPRYD7, SPSB1, SPSB3,
SPSB4, SPTAN1, SPTB, SPTBN1, SPTBN2, SPTBN4, SPTBN5, SPTLC1, SPTLC2, SPTSSB, SPTY2D1, SQLE, SQLE-DT, SQOR, SQSTM1, SRARP, SRBD1, SRC, SRCAP, SRCAP-AS1, SRCIN1, SRD5A1, SRD5A3, SRD5A3-AS1, SREBF1,
SREK1, SREK1IP1, SRF, SRFBP1, SRGAP2, SRGAP3, SRGN, SRM, SRP14, SRP14-DT, SRP19, SRP54, SRP68, SRP72, SRP72P2, SRP9, SRPK1, SRPK2, SRPK3, SRPRA, SRPRB, SRR, SRRD, SRRM2, SRRM2-AS1,
SRRM3, SRRM5, SRRT, SRSF1, SRSF10, SRSF11, SRSF2, SRSF3, SRSF4, SRSF5, SRSF6, SRSF7, SRSF8, SRSF9, SRXN1, SS18, SS18L1, SS18L2, SSB, SSBP1, SSBP2, SSBP3, SSBP4, SSC4D, SSH1,
SSH2, SSNA1, SSR1, SSR2, SSR3, SSR4, SSR4P1, SSRP1, SSTR3, SSTR4, SSU72, SSU72-AS1, SSUH2, SSX2IP, ST13, ST14, ST18, ST20, ST20-MTHFS, ST3GAL1, ST3GAL2, ST3GAL3, ST3GAL4, ST3GAL5, ST6GAL1,
ST6GAL2, ST6GALNAC2, ST6GALNAC4, ST6GALNAC6, ST6GALNAC6-1, ST7-AS1, ST7-OT4, ST7L, ST8SIA1, ST8SIA6, ST8SIA6-AS1, STAB1, STAG1, STAG1-DT, STAG2, STAG3L3, STAG3L4, STAG3L5P, STAM, STAM-DT, STAM2, STAMBP, STAP2, STARD10, STARD3,
STARD3NL, STARD4, STARD4-AS1, STARD5, STARD6, STARD7, STAT1, STAT2, STAT3, STAT4, STAT5A, STAT5B, STAT6, STAU1, STAU2, STC2, STEAP1, STEAP2, STEAP2-AS1, STEEP1, STH, STIL, STIM1, STIM1-AS1, STIM2,
STIM2-AS1, STING1, STIP1, STK10, STK11, STK16, STK17A, STK25, STK26, STK3, STK31, STK32B, STK32C, STK33, STK35, STK36, STK4, STK4-DT, STK40, STKLD1, STMN1, STMN3, STMP1, STN1, STOM,
STOML1, STOML2, STON2, STOX1, STOX2, STPG1, STPG2, STPG3-AS1, STRADA, STRADB, STRAP, STRBP, STRIP2, STRN, STRN4, STT3A, STT3A-AS1, STT3B, STUB1, STUB1-DT, STUM, STX10, STX12, STX16, STX16-NPEPL1,
STX18, STX18-AS1, STX1A, STX1B, STX3, STX4, STX5, STX5-DT, STX6, STX7, STX8, STXBP1, STXBP2, STXBP3, STXBP4, STXBP5, STXBP5-AS1, STXBP6, STYK1, STYXL1, SUB1, SUCLA2, SUCLA2-AS1, SUCLG1, SUCLG2,
SUCLG2-DT, SUCO, SUDS3, SUFU, SUGCT, SUGP1, SUGP2, SUGT1, SUGT1-DT, SUGT1P1, SUGT1P3, SUGT1P4-STRA6LP, SUGT1P4-STRA6LP-CCDC180, SULF2, SULT1A1, SULT1A2, SULT2B1, SULT6B1, SUMF2, SUMO1, SUMO2, SUMO3, SUN1, SUN2, SUOX,
SUPT16H, SUPT20H, SUPT3H, SUPT4H1, SUPT5H, SUPT6H, SUPT7L, SUPV3L1, SURF1, SURF2, SURF4, SURF6, SUSD1, SUSD2, SUSD3, SUSD6, SUV39H1, SUV39H2, SUZ12, SV2B, SVBP, SVIL, SVIL-AS1, SVIP, SVOP,
SWAP70, SWI5, SWSAP1, SWT1, SYAP1, SYBU, SYCE2, SYCN, SYCP2, SYDE1, SYDE2, SYF2, SYMPK, SYN1, SYN2, SYN3, SYNC, SYNCRIP, SYNCRIPP1, SYNDIG1L, SYNE1, SYNE2, SYNE3-AS1, SYNE4, SYNGAP1,
SYNGR1, SYNGR2, SYNGR3, SYNGR4, SYNJ1, SYNJ2, SYNM, SYNPO, SYNRG, SYP, SYPL1, SYPL1P2, SYS1, SYS1-DBNDD2, SYT11, SYT12, SYT14, SYT17, SYT5, SYT7, SYT8, SYTL1, SYTL2, SYVN1, SZRD1,
SZT2, TAB1, TAB2, TACC1, TACC2, TACC3, TACO1, TACR1, TACR2, TADA1, TADA2A, TADA2B, TADA3, TAF10, TAF11, TAF12, TAF13, TAF15, TAF1A, TAF1A-AS1, TAF1B, TAF1C, TAF1D, TAF2, TAF3,
TAF4B, TAF5, TAF5L, TAF6, TAF6L, TAF7, TAF8, TAF9, TAF9B, TAFA2, TAFA4, TAFAZZIN, TAGAP-AS1, TAGLN2, TAL1, TALDO1, TAMALIN, TAMM41, TANAR, TANC1, TANGO2, TANK, TAOK1, TAOK2, TAOK3,
TAP1, TAP2, TAPBP, TAPT1, TAPT1-AS1, TARBP2, TARDBP, TARID, TARS1, TARS2, TAS1R1, TASOR2, TASP1, TAT-AS1, TATDN1, TATDN2, TATDN3, TAX1BP1, TAX1BP1-AS1, TAX1BP3, TBC1D1, TBC1D10A, TBC1D10B, TBC1D10C, TBC1D12,
TBC1D13, TBC1D14, TBC1D15, TBC1D16, TBC1D17, TBC1D19, TBC1D2, TBC1D22A, TBC1D22B, TBC1D23, TBC1D24, TBC1D25, TBC1D2B, TBC1D31, TBC1D32, TBC1D3P7, TBC1D4, TBC1D5, TBC1D8, TBC1D8-AS1, TBC1D9B, TBCB, TBCC, TBCCD1, TBCD,
TBCK, TBK1, TBKBP1, TBL1X, TBL1XR1, TBL2, TBL3, TBP, TBPL1, TBX1, TBX10, TBX18, TBX2, TBX3, TBX6, TBXAS1, TCAF1, TCAIM, TCAM1P, TCAP, TCEA1, TCEA2, TCEA3, TCEANC2, TCERG1,
TCF12, TCF19, TCF24, TCF25, TCF3, TCF7, TCF7L1, TCF7L1-IT1, TCF7L2, TCFL5, TCHP, TCIRG1, TCN2, TCOF1, TCP1, TCP11L1, TCP11L2, TCTA, TCTN1, TCTN3, TDG, TDH, TDP1, TDP2, TDRD12,
TDRD3, TDRD7, TDRKH, TDRKH-AS1, TDRP, TEAD1, TEAD2, TEAD3, TEAD4, TEC, TECPR2, TECR, TEDC1, TEDC2, TEDC2-AS1, TEF, TEFM, TEKT1, TEKT2, TEKTIP1, TELO2, Telomerase-vert, TEN1-CDK3, TENM3, TENT2,
TENT4A, TENT4B, TENT5A, TENT5B, TENT5C, TENT5C-DT, TEP1, TEPSIN, TERB1, TERB2, TERC, TERF1, TERF2, TERT, TES, TESK2, TESMIN, TET1, TET2, TET3, TEX10, TEX14, TEX14BP, TEX19, TEX2,
TEX22, TEX261, TEX30, TEX38, TEX9, TF, TFAM, TFAP2A, TFAP2B, TFAP4, TFB2M, TFCP2, TFCP2L1, TFDP1, TFDP2, TFE3, TFEB, TFF3, TFG, TFIP11, TFIP11-DT, TFPI, TFPT, TFR2, TFRC,
TGDS, TGFB1, TGFB1I1, TGFB2, TGFBI, TGFBR1, TGFBR3, TGFBRAP1, TGIF1, TGIF2, TGIF2-RAB5IF, TGILR, TGM1, TGM2, TGOLN2, TGS1, THADA, THAP1, THAP11, THAP12, THAP2, THAP3, THAP4, THAP5, THAP6,
THAP7, THAP7-AS1, THAP8, THAP9, THAP9-AS1, THBD, THBS1, THBS3, THBS3-AS1, THBS4, THBS4-AS1, THEM4, THEM6, THNSL1, THOC1, THOC2, THOC3, THOC5, THOC6, THOC7, THOP1, THPO, THRAP3, THRB, THSD4,
THSD7A, THTPA, THUMPD1, THUMPD2, THUMPD3, THUMPD3-AS1, THYN1, TIA1, TIAL1, TICAM1, TICAM2, TICRR, TIGAR, TIGD1, TIGD2, TIGD4, TIGD5, TIGD6, TIGD7, TIGIT, TIMCC, TIMM10, TIMM10B, TIMM13, TIMM17A,
TIMM17B, TIMM22, TIMM23, TIMM23B, TIMM29, TIMM44, TIMM50, TIMM8A, TIMM8B, TIMM9, TIMMDC1, TIMP1, TIMP2, TIMP3, TINAGL1, TINF2, TIPARP, TIPE1, TIPIN, TIPRL, TIRAP, TJAP1, TJP1, TJP2, TJP3,
TK1, TK2, TKFC, TKT, TLCD1, TLCD3A, TLCD3B, TLCD4, TLCD4-RWDD3, TLCD5, TLDC2, TLE1, TLE1-DT, TLE2, TLE3, TLE4, TLE5, TLE6, TLK1, TLK2, TLL2, TLN2, TLNRD1, TLR5, TLR9,
TLX1, TLX1NB, TLX2, TM2D1, TM4SF1-AS1, TM4SF19, TM6SF2, TM7SF2, TM9SF1, TM9SF2, TM9SF3, TM9SF4, TMA16, TMA7, TMA7B, TMBIM1, TMBIM4, TMBIM6, TMC1, TMC4, TMC5, TMC5-AS1, TMC6, TMC7, TMC8,
TMCC1, TMCC1-DT, TMCC2, TMCC3, TMCO1, TMCO4, TMCO6, TMED1, TMED10, TMED2, TMED3, TMED4, TMED8, TMED9, TMEM101, TMEM105, TMEM106A, TMEM106C, TMEM107, TMEM109-DT, TMEM11, TMEM11-DT, TMEM114, TMEM116, TMEM117,
TMEM120A, TMEM120B, TMEM121, TMEM123, TMEM123-DT, TMEM126A, TMEM126B, TMEM127, TMEM128, TMEM129, TMEM131, TMEM131L, TMEM132A, TMEM132B, TMEM132D-AS1, TMEM134, TMEM135, TMEM138, TMEM141, TMEM143, TMEM144, TMEM145, TMEM147, TMEM147-AS1, TMEM14A,
TMEM14B, TMEM14C, TMEM150A, TMEM150C, TMEM158, TMEM160, TMEM161A, TMEM161B, TMEM161B-DT, TMEM164, TMEM167A, TMEM167B, TMEM167B-DT, TMEM170A, TMEM170B, TMEM175, TMEM176A, TMEM176B, TMEM177, TMEM178A, TMEM178B, TMEM179B, TMEM18, TMEM18-DT, TMEM181,
TMEM182, TMEM183A, TMEM184A, TMEM184B, TMEM184C, TMEM185A, TMEM185B, TMEM186, TMEM187, TMEM191A, TMEM191C, TMEM192, TMEM198, TMEM198B, TMEM200A, TMEM200C, TMEM201, TMEM203, TMEM205, TMEM208, TMEM209, TMEM214, TMEM216, TMEM217, TMEM218,
TMEM219, TMEM220-AS1, TMEM221, TMEM222, TMEM223, TMEM229B, TMEM230, TMEM231, TMEM232, TMEM234, TMEM237, TMEM242, TMEM243, TMEM245, TMEM248, TMEM253, TMEM254, TMEM255B, TMEM256, TMEM258, TMEM259, TMEM260, TMEM263, TMEM263-DT, TMEM266,
TMEM267, TMEM268, TMEM269, TMEM272, TMEM278, TMEM30A-DT, TMEM33, TMEM35B, TMEM37, TMEM38A, TMEM39A, TMEM39B, TMEM40, TMEM41A, TMEM41B, TMEM42, TMEM43, TMEM44, TMEM45A, TMEM45B, TMEM50A, TMEM50B, TMEM51, TMEM51-AS1, TMEM53,
TMEM59, TMEM59L, TMEM60, TMEM62, TMEM63A, TMEM63B, TMEM64, TMEM65, TMEM67, TMEM68, TMEM69, TMEM70, TMEM72, TMEM72-AS1, TMEM74, TMEM74B, TMEM78, TMEM79, TMEM82, TMEM86A, TMEM86B, TMEM87A, TMEM87B, TMEM8B, TMEM9,
TMEM91, TMEM94, TMEM95, TMEM97, TMEM98, TMEM9B, TMLHE, TMOD1, TMOD3, TMPO, TMPO-AS1, TMPOP2, TMPPE, TMPRSS3, TMPRSS4, TMPRSS9, TMSB10, TMSB4X, TMSB4XP4, TMT1A, TMT1B, TMTC1, TMTC2, TMTC3, TMTC4,
TMUB1, TMUB2, TMX1, TMX2, TMX2-CTNND1, TMX3, TNFAIP1, TNFAIP2, TNFAIP3, TNFAIP8, TNFRSF10A, TNFRSF10A-DT, TNFRSF10B, TNFRSF10B-AS1, TNFRSF12A, TNFRSF14, TNFRSF19, TNFRSF21, TNFRSF25, TNFRSF8, TNFSF12, TNFSF12-TNFSF13, TNFSF13, TNFSF13B, TNFSF14,
TNFSF9, TNIK, TNIP1, TNIP2, TNK1, TNK2, TNKS, TNKS2, TNKS2-DT, TNNC1, TNNI3, TNNT1, TNNT2, TNPO1, TNPO2, TNPO3, TNRC18, TNRC6B, TNRC6C, TNRC6C-AS1, TNS1, TNS2, TNS2-AS1, TNS3, TNS4,
TNXB, TOB1, TOB1-AS1, TOB2, TOE1, TOLLIP, TOLLIP-DT, TOM1L1, TOM1L2, TOMM20, TOMM20L, TOMM22, TOMM40, TOMM40L, TOMM5, TOMM6, TOMM7, TONSL, TOP1, TOP1MT, TOP2A, TOP2B, TOP3A, TOP3B, TOP6BL,
TOPAZ1, TOPBP1, TOR1A, TOR1AIP1, TOR1AIP2, TOR1B, TOR2A, TOR3A, TOR4A, TOX3, TOX4, TP53, TP53BP1, TP53BP2, TP53I11, TP53I3, TP53INP1, TP53INP2, TP53TG1, TP53TG5, TP73, TPCN1, TPD52, TPD52L1, TPD52L2,
TPGS1, TPGS2, TPH2, TPI1, TPI1P2, TPK1, TPM1, TPM2, TPM3, TPM3P9, TPM4, TPMT, TPP1, TPP2, TPR, TPRA1, TPRG1L, TPRKB, TPRN, TPSG1, TPSP2, TPST1, TPT1, TPTE, TPTEP1,
TPX2, TRA2A, TRA2B, TRABD, TRABD-AS1, TRABD2B, TRADD, TRAF2, TRAF3, TRAF3IP2, TRAF3IP2-AS1, TRAF4, TRAF5, TRAF7, TRAFD1, TRAIP, TRAK1, TRAK2, TRAM2, TRAM2-AS1, TRAP1, TRAPPC1, TRAPPC11, TRAPPC12, TRAPPC13,
TRAPPC14, TRAPPC2, TRAPPC3, TRAPPC4, TRAPPC5, TRAPPC6A, TRAPPC6B, TRAPPC8, TRAPPC9, TRAV38-2DV8, TRBV13, TRBV8-1, TRCR1, TRDMT1, TREH, TREML2, TRERF1, TRG-AS1, TRGV1, TRGV4, TRGV7, TRGV8, TRGVB, TRIAP1, TRIB1,
TRIB2, TRIB3, TRIM11, TRIM13, TRIM14, TRIM16, TRIM16L, TRIM17, TRIM2, TRIM23, TRIM24, TRIM25, TRIM26, TRIM27, TRIM28, TRIM29, TRIM3, TRIM32, TRIM33, TRIM35, TRIM36, TRIM37, TRIM39, TRIM4, TRIM41,
TRIM45, TRIM46, TRIM47, TRIM5, TRIM50, TRIM52, TRIM56, TRIM59, TRIM59-IFT80, TRIM6, TRIM6-TRIM34, TRIM65, TRIM68, TRIM69, TRIM7, TRIM71, TRIM8, TRIO, TRIOBP, TRIP10, TRIP12, TRIP4, TRIP6, TRIQK, TRIR,
TRIT1, TRMT1, TRMT10A, TRMT10B, TRMT10C, TRMT11, TRMT112, TRMT2A, TRMT44, TRMT5, TRMT6, TRMT61B, TRMT9B, TRMU, TRNAU1AP, TRNP1, TRNT1, TROAP, TRPC1, TRPC3, TRPC4AP, TRPM4, TRPM6, TRPM7, TRPS1,
TRPT1, TRPV2, TRPV3, TRPV4, TRRAP, TRUB1, TRUB2, TSACC, TSC1, TSC2, TSC22D1, TSC22D1-AS1, TSC22D2, TSC22D3, TSC22D4, TSEN15, TSEN2, TSEN34, TSEN54, TSFM, TSG101, TSGA10, TSHB, TSHR, TSHZ1,
TSHZ2, TSKU, TSKU-AS1, TSLIG1, TSLIG2, TSLIG3B, TSLIG3C, TSLP, TSN, TSNARE1, TSNAX, TSNAX-DISC1, TSNAX-DT, TSNAXIP1, TSPAN10, TSPAN12, TSPAN14, TSPAN17, TSPAN2, TSPAN3, TSPAN31, TSPAN32, TSPAN33, TSPAN4, TSPAN5,
TSPEAR, TSPO, TSPOAP1, TSPOAP1-AS1, TSPYL1, TSPYL2, TSPYL5, TSR1, TSR2, TSR3, TSSC2, TSSC4, TSSK3, TSSK6, TST, TSTD2, TSTD3, TTBK1, TTBK2, TTC1, TTC12, TTC12-DT, TTC13, TTC16, TTC17,
TTC21A, TTC21B, TTC22, TTC23, TTC23L, TTC23L-AS1, TTC24, TTC27, TTC28, TTC29, TTC3, TTC31, TTC32, TTC33, TTC34, TTC38, TTC39A, TTC39C, TTC4, TTC41P, TTC5, TTC6, TTC7A, TTC8, TTC9C,
TTF2, TTI1, TTI2, TTK, TTL, TTLL1, TTLL11, TTLL12, TTLL13, TTLL4, TTLL5, TTLL6, TTLL9, TTPA, TTPAL, TTTY14, TTYH1, TTYH2, TTYH3, TUBA1A, TUBA1B, TUBA1C, TUBA3D, TUBA3FP, TUBA3GP,
TUBA4A, TUBB, TUBB2A, TUBB2B, TUBB3, TUBB4A, TUBB4B, TUBB6, TUBB8, TUBD1, TUBE1, TUBG1, TUBGCP2, TUBGCP3, TUBGCP5, TUBGCP6, TUFM, TUFMP1, TUFT1, TULP2, TULP3, TULP4, TUSC2, TUT1, TUT4,
TUT7, TVP23B, TVP23C, TVP23C-CDRT4, TWF1, TWF2, TWF2-DT, TWNK, TWSG1, TWSG1-DT, TXLNA, TXLNGY, TXN, TXN2, TXNDC11, TXNDC12, TXNDC15, TXNDC16, TXNDC17, TXNDC5, TXNDC9, TXNIP, TXNL1, TXNL4A, TXNRD1,
TXNRD2, TXNRD3, TYK2, TYMP, TYMS, TYW1, TYW1B, TYW2, TYW3, TYW5, TZMP1, U2AF1L4, U2AF2, U2SURP, U2SURP-AS1, U47924.2, U62317.1, UACA, UAP1, UBA1, UBA2, UBA5, UBA52, UBA6-DT, UBAC1,
UBAC2, UBAC2-AS1, UBALD1, UBALD2, UBAP1, UBAP2, UBAP2L, UBASH3A, UBASH3B, UBB, UBC, UBE2A, UBE2D2, UBE2D3, UBE2D4, UBE2E1, UBE2E2, UBE2E2-DT, UBE2E3, UBE2F, UBE2F-SCLY, UBE2G1, UBE2G2, UBE2H, UBE2I,
UBE2K, UBE2L3, UBE2L6, UBE2M, UBE2N, UBE2O, UBE2Q1, UBE2Q2, UBE2Q2P1, UBE2Q2P6, UBE2R2, UBE2S, UBE2T, UBE2V1, UBE2V1P4, UBE2V2, UBE2Z, UBE3B, UBE4A, UBE4B, UBFD1, UBIAD1, UBL5, UBL7, UBL7-DT,
UBLCP1, UBN2, UBOX5, UBOX5-AS1, UBP1, UBQLN1, UBQLN1-AS1, UBQLN4, UBR1, UBR2, UBR3, UBR4, UBR5, UBR7, UBTD2, UBTF, UBXN1, UBXN10, UBXN11, UBXN2A, UBXN2B, UBXN4, UBXN6, UBXN7, UBXN8,
UCA1, UCHL3, UCHL5, UCKL1, UCN, UCP1, UCP2, UEVLD, UFC1, UFD1, UFD1-AS1, UFL1, UFM1, UFSP1, UFSP2, UGCG, UGDH, UGDH-AS1, UGGT1, UGP2, UGT1A1, UHMK1, UHRF1, UHRF2, UICLM,
UIMC1, ULBP1, ULBP3, ULK1, ULK3, ULK4, UMAD1, UMODL1, UMPS, UNC119, UNC119B, UNC13A, UNC13B, UNC13D, UNC45A, UNC50, UNC5B, UNC5C, UNC5CL, UNC79, UNC80, UNC93A, UNC93B1, UNG, UNK,
UNKL, UNKL-AS1, UPF1, UPF2, UPF3A, UPF3B, UPK2, UPP1, UPP2, UPRT, UQCC1, UQCC2, UQCC3, UQCC4, UQCC5, UQCC6, UQCR10, UQCR11, UQCRC1, UQCRC2, UQCRFS1-DT, UQCRH, UQCRQ, URAHP, URB1,
URB2, URGCP, URI1, URM1, UROC1, UROD, UROS, USB1, USE1, USF1, USF2, USF3, USH1G, USHBP1, USO1, USP1, USP10, USP11, USP12, USP13, USP14, USP15, USP16, USP19, USP2,
USP2-AS1, USP20, USP21, USP22, USP25, USP27X, USP27X-DT, USP28, USP3, USP3-AS1, USP30, USP31, USP32, USP33, USP34, USP34-DT, USP35, USP36, USP37, USP38, USP38-DT, USP39, USP4, USP40, USP41P,
USP42, USP43, USP45, USP46, USP46-DT, USP47, USP48, USP49, USP5, USP51, USP53, USP54, USP6NL, USP7, USP8, USP9X, USPL1, UTP11, UTP14A, UTP15, UTP18, UTP20, UTP23, UTP25, UTP3,
UTP4, UTP6, UTRN, UTS2B, UVRAG, UVSSA, UXS1, UXT, VAC14, VAMP1, VAMP2, VAMP3, VAMP4, VAMP7, VAMP8, VANGL1, VANGL2, VAPA, VAPB, VARS1, VARS2, VASH1, VASN, VASP, VAT1,
Vault-3, VAV1, VAV2, VBP1, VCF1, VCF2, VCL, VCP, VCPIP1, VCPKMT, VDAC1, VDAC2, VDAC3, VDR, VEGFA, VEGFB, VESTAR, VEZF1, VEZT, VGF, VGLL2, VGLL4, VHL, VIL1, VILL,
VIM, VIM-AS1, VIPR1, VIRMA, VIRMA-DT, VKORC1, VLDLR, VLDLR-AS1, VMA12, VMA21, VMA22, VMAC, VMP1, VOPP1, VPS11, VPS13B, VPS13B-DT, VPS13C, VPS13D, VPS18, VPS25, VPS26A, VPS26B, VPS26C, VPS28,
VPS29, VPS33A, VPS33B, VPS33B-DT, VPS35, VPS35L, VPS36, VPS37A, VPS37B, VPS37C, VPS37D, VPS39, VPS41, VPS45, VPS4A, VPS4B, VPS50, VPS51, VPS52, VPS53, VPS54, VPS72, VPS8, VPS9D1, VRK1,
VRK2, VRK3, VRTN, VSIG10, VSIG10L, VSIR, VSNL1, VSTM2A, VSTM2L, VSTM4, VTA1, VTI1A, VTI1B, VTN, VTRNA1-1, VTRNA1-2, VTRNA1-3, VTRNA2-1, VWA1, VWA5A, VWA5B2, VWA7, VWA8, VWA8-AS1, VWCE,
VWDE, WAC, WARS1, WARS2, WARS2-AS1, WAS, WASF1, WASF2, WASH2P, WASHC2A, WASHC2C, WASHC2FP, WASHC3, WASHC4, WASHC5, WASL, WASL-DT, WBP1, WBP2, WBP4, WDCP, WDFY1, WDFY3, WDFY3-AS2, WDHD1,
WDPCP, WDR1, WDR11, WDR11-DT, WDR12, WDR13, WDR18, WDR19, WDR20, WDR24, WDR25, WDR27, WDR3, WDR31, WDR33, WDR35-DT, WDR36, WDR37, WDR38, WDR4, WDR41, WDR43, WDR44, WDR45, WDR45B,
WDR46, WDR47, WDR48, WDR53, WDR54, WDR55, WDR59, WDR6, WDR62, WDR7, WDR70, WDR73, WDR74, WDR75, WDR76, WDR77, WDR81, WDR82, WDR83, WDR83OS, WDR89, WDR90, WDR91, WDR93, WDSUB1,
WDTC1, WEE1, WEE2-AS1, WFDC2, WFDC3, WFS1, WHR1, WHRN, WHSC1L2P, WIPF1, WIPF2, WIPI1, WIZ, WNK2, WNK4, WNT1, WNT10A, WNT2B, WNT3, WNT5B, WNT7A, WNT9B, WRAP53, WRAP73, WRN,
WRNIP1, WSB1, WSB2, WSCD2, WT1, WT1-AS, WTAP, WTAPP1, WTIP, WWC1, WWC2, WWC3, WWOX, WWP1, WWP2, WWTR1, XAB2, XAF1, XKR4-AS1, XKR9, XKRX, XNDC1N, XPA, XPC, XPNPEP1,
XPNPEP2, XPNPEP3, XPO1, XPO4, XPO5, XPO6, XPO7, XPOT, XPOTP1, XRCC1, XRCC2, XRCC3, XRCC4, XRCC5, XRCC6, XRN1, XRRA1, XTBD1, XXYLT1, XYLB, XYLT1, XYLT2, YAE1, YAE1-DT, YAF2,
YAP1, YAP1-DT, YARS1, YARS2, YBEY, YBX1, YBX2, YBX3, YDJC, YEATS4, YES1, YIF1A, YIF1B, YIPF1, YIPF2, YIPF3, YIPF4, YIPF5, YIPF6, YJEFN3, YJU2, YJU2B, YKT6, YME1L1, YOD1,
YPEL1, YPEL2, YPEL3, YPEL3-DT, YPEL5, YTHDC1, YTHDF2, YTHDF3, YWHAB, YWHAE, YWHAG, YWHAH, YWHAQ, YWHAZ, YY1, YY1AP1, Y_RNA, Z82214.1, Z82244.2, Z92544.2, Z93241.1, Z95114.4, Z98884.1, Z98885.3, Z99572.1,
Z99774.1, Z99943.1, ZACN, ZAP70, ZBBX, ZBED1, ZBED11, ZBED3, ZBED3-AS1, ZBED4, ZBED5, ZBED5-AS1, ZBED6, ZBED8, ZBED8L, ZBTB1, ZBTB10, ZBTB11, ZBTB12, ZBTB14, ZBTB17, ZBTB18, ZBTB20, ZBTB22, ZBTB24,
ZBTB25, ZBTB26, ZBTB3, ZBTB32, ZBTB33, ZBTB34, ZBTB35, ZBTB37, ZBTB38, ZBTB39, ZBTB4, ZBTB41, ZBTB44, ZBTB44-DT, ZBTB45, ZBTB46, ZBTB48, ZBTB49, ZBTB5, ZBTB7B, ZBTB7C, ZBTB8B, ZBTB9, ZC2HC1A, ZC2HC1C,
ZC3H10, ZC3H11A, ZC3H12A, ZC3H12C, ZC3H12D, ZC3H13, ZC3H14, ZC3H15, ZC3H18, ZC3H4, ZC3H6, ZC3H7A, ZC3H8, ZC3HAV1, ZC3HAV1L, ZC3HC1, ZC4H2, ZCCHC10, ZCCHC14, ZCCHC17, ZCCHC2, ZCCHC24, ZCCHC4, ZCCHC7, ZCCHC8,
ZCCHC9, ZCRB1, ZCWPW1, ZCWPW2, ZDHHC11, ZDHHC12, ZDHHC14, ZDHHC16, ZDHHC17, ZDHHC2, ZDHHC20P2, ZDHHC21, ZDHHC22, ZDHHC23, ZDHHC24, ZDHHC3, ZDHHC4, ZDHHC5, ZDHHC6, ZDHHC7, ZDHHC8, ZDHHC8BP, ZDHHC9, ZEB1, ZEB1-AS1,
ZEB2, ZEB2-AS1, ZER1, ZFAND1, ZFAND2A, ZFAND2A-DT, ZFAND2B, ZFAND3, ZFAND3-DT, ZFAND4, ZFAND5, ZFAND6, ZFAS1, ZFC3H1, ZFHX2, ZFHX3-AS1, ZFHX4, ZFP1, ZFP14, ZFP30, ZFP36, ZFP36L1, ZFP37, ZFP41, ZFP57,
ZFP62, ZFP64, ZFP69, ZFP69B, ZFP82, ZFP91, ZFPL1, ZFPM1, ZFPM1-AS1, ZFPM2, ZFR, ZFR2, ZFTA, ZFTRAF1, ZFX, ZFX-AS1, ZFY, ZFYVE1, ZFYVE16, ZFYVE19, ZFYVE26, ZFYVE27, ZFYVE28, ZFYVE9, ZGPAT,
ZGRF1, ZHX1, ZHX1-C8orf76, ZHX2, ZHX3, ZIC1, ZIC2, ZIC4, ZKSCAN1, ZKSCAN2, ZKSCAN2-DT, ZKSCAN3, ZKSCAN4, ZKSCAN5, ZKSCAN8, ZMAT1, ZMAT2, ZMAT3, ZMAT5, ZMIZ1, ZMIZ1-AS1, ZMIZ2, ZMPSTE24, ZMYM1, ZMYM2,
ZMYM3, ZMYM4, ZMYM5, ZMYM6, ZMYND11, ZMYND12, ZMYND15, ZMYND19, ZMYND8, ZNF101, ZNF106, ZNF107, ZNF112, ZNF114, ZNF12, ZNF133, ZNF134, ZNF136, ZNF138, ZNF14, ZNF140, ZNF143, ZNF143-AS1, ZNF146, ZNF148,
ZNF155, ZNF16, ZNF160, ZNF165, ZNF169, ZNF174, ZNF180, ZNF181, ZNF182, ZNF184, ZNF185, ZNF189, ZNF19, ZNF195, ZNF2, ZNF20, ZNF200, ZNF205, ZNF207, ZNF211, ZNF212, ZNF213, ZNF213-AS1, ZNF214, ZNF217,
ZNF219, ZNF22-AS1, ZNF222, ZNF223, ZNF224, ZNF225, ZNF225-AS1, ZNF226, ZNF227, ZNF23, ZNF230, ZNF230-DT, ZNF232, ZNF234, ZNF239, ZNF24, ZNF248, ZNF25, ZNF25-DT, ZNF250, ZNF254, ZNF256, ZNF26, ZNF260, ZNF263,
ZNF264, ZNF266, ZNF267, ZNF268, ZNF271P, ZNF274, ZNF276, ZNF277, ZNF28, ZNF280A, ZNF280B, ZNF280C, ZNF280D, ZNF281, ZNF282, ZNF283, ZNF284, ZNF286A, ZNF292, ZNF296, ZNF3, ZNF30, ZNF300, ZNF300P1, ZNF304,
ZNF311, ZNF317, ZNF318, ZNF319, ZNF322, ZNF324, ZNF326, ZNF329, ZNF331, ZNF333, ZNF334, ZNF335, ZNF337, ZNF337-AS1, ZNF33A, ZNF34, ZNF341, ZNF341-AS1, ZNF343, ZNF346, ZNF347, ZNF35, ZNF350, ZNF354A, ZNF354B,
ZNF358, ZNF362, ZNF365, ZNF37A, ZNF37BP, ZNF382, ZNF383, ZNF385A, ZNF385C, ZNF391, ZNF394, ZNF395, ZNF397, ZNF398, ZNF407, ZNF407-AS1, ZNF408, ZNF41, ZNF410, ZNF414, ZNF416, ZNF417, ZNF418, ZNF419, ZNF420,
ZNF423, ZNF425, ZNF426, ZNF426-DT, ZNF428, ZNF429, ZNF43, ZNF430, ZNF431, ZNF432, ZNF433-AS1, ZNF436, ZNF436-AS1, ZNF438, ZNF439, ZNF440, ZNF441, ZNF443, ZNF444, ZNF445, ZNF446, ZNF449, ZNF45, ZNF451, ZNF460,
ZNF460-AS1, ZNF461, ZNF468, ZNF473, ZNF48, ZNF480, ZNF483, ZNF484, ZNF485, ZNF487, ZNF488, ZNF490, ZNF491, ZNF496, ZNF497, ZNF500, ZNF501, ZNF502, ZNF503, ZNF503-AS2, ZNF510, ZNF511, ZNF511-PRAP1, ZNF512, ZNF512B,
ZNF513, ZNF514, ZNF516, ZNF516-AS1, ZNF517, ZNF518A, ZNF519, ZNF521, ZNF524, ZNF526, ZNF527, ZNF528, ZNF528-AS1, ZNF529, ZNF529-AS1, ZNF530, ZNF536, ZNF542P, ZNF543, ZNF544, ZNF546, ZNF548, ZNF549, ZNF550, ZNF551,
ZNF552, ZNF554, ZNF555, ZNF557, ZNF558, ZNF560, ZNF561, ZNF561-AS1, ZNF562, ZNF563, ZNF564, ZNF565, ZNF566, ZNF566-AS1, ZNF567, ZNF568, ZNF569, ZNF56P, ZNF57, ZNF570, ZNF571-AS1, ZNF573, ZNF574, ZNF575, ZNF576,
ZNF579, ZNF580, ZNF581, ZNF582, ZNF582-DT, ZNF583, ZNF584, ZNF585A, ZNF585B, ZNF587, ZNF587B, ZNF592, ZNF593, ZNF593OS, ZNF594, ZNF594-DT, ZNF595, ZNF596, ZNF598, ZNF600, ZNF606, ZNF606-AS1, ZNF607, ZNF608, ZNF609,
ZNF611, ZNF613, ZNF614, ZNF615, ZNF616, ZNF619, ZNF620, ZNF621, ZNF622, ZNF623, ZNF626, ZNF627, ZNF628, ZNF629, ZNF638, ZNF639, ZNF641, ZNF644, ZNF646, ZNF649, ZNF652, ZNF652-AS1, ZNF653, ZNF655, ZNF658,
ZNF66, ZNF660, ZNF664, ZNF668, ZNF669, ZNF670, ZNF670-ZNF695, ZNF672, ZNF674, ZNF674-AS1, ZNF680, ZNF681, ZNF682, ZNF684, ZNF687, ZNF687-AS1, ZNF688, ZNF689, ZNF69, ZNF691-DT, ZNF692, ZNF692-DT, ZNF695, ZNF696, ZNF700,
ZNF701, ZNF703, ZNF704, ZNF706, ZNF708, ZNF709, ZNF71, ZNF710, ZNF710-AS1, ZNF711, ZNF713, ZNF714, ZNF718, ZNF721, ZNF736, ZNF738, ZNF74, ZNF746, ZNF747, ZNF747-DT, ZNF749, ZNF75A, ZNF75D, ZNF76, ZNF761,
ZNF764, ZNF765, ZNF767P, ZNF768, ZNF77, ZNF770, ZNF771, ZNF772, ZNF773, ZNF775, ZNF776, ZNF778, ZNF778-DT, ZNF780A, ZNF780B, ZNF781, ZNF782, ZNF783, ZNF784, ZNF785, ZNF786, ZNF787, ZNF789, ZNF79, ZNF790,
ZNF790-AS1, ZNF791, ZNF799, ZNF8, ZNF8-DT, ZNF8-ERVK3-1, ZNF800, ZNF805, ZNF808, ZNF81, ZNF813, ZNF816, ZNF816-ZNF321P, ZNF821, ZNF827, ZNF829, ZNF83, ZNF830, ZNF833P, ZNF836, ZNF837, ZNF839, ZNF841, ZNF843, ZNF844,
ZNF85, ZNF850, ZNF850-DT, ZNF852, ZNF860, ZNF865, ZNF879, ZNF888, ZNF892, ZNF92, ZNF93, ZNFX1, ZNG1A, ZNHIT1, ZNHIT2, ZNHIT3, ZNHIT6, ZNRD2, ZNRF1, ZNRF2, ZPLD2P, ZRANB2, ZRANB2-DT, ZRANB3, ZRSR2,
ZSCAN12, ZSCAN16, ZSCAN16-AS1, ZSCAN2, ZSCAN20, ZSCAN21, ZSCAN22, ZSCAN23, ZSCAN25, ZSCAN26, ZSCAN29, ZSCAN30, ZSCAN31, ZSCAN32, ZSCAN5A, ZSCAN5A-AS1, ZSCAN9, ZSWIM1, ZSWIM2, ZSWIM3, ZSWIM4, ZSWIM6, ZSWIM7, ZSWIM8, ZSWIM9,
ZW10, ZWILCH, ZWINT, ZXDC, ZYG11A, ZYG11B, ZYX, ZZEF1, ZZZ3
